rno04630 Jak STAT signaling pathway
Rattus norvegicus, miEAA, miRWalk Pathways mature

microRNAs (8):
- rno-miR-494-3p
- rno-miR-18a-5p
- rno-miR-15a-5p
- rno-miR-98-5p
- rno-miR-384-5p
- rno-miR-322-5p
- rno-miR-16-5p
- rno-let-7a-5p
